Organism: Homo sapiens
Source: ChEA3 tissue library, endocrine glands
Content: genes co-expressed with the factor in samples of this tissue

Co-expressed genes (300):
DCAF12L2, SPOCK3, TMEM72, AKR1C3, PIK3C2G, KL, RP11-40A7.2, TLX1, ENPEP, NUCB2, FGF19, SPATA17, ELOVL2, SPAG6, EIF2AK1, PLA1A, TNFRSF21, CD109, SLC17A5, SGK1, HCAR1, NPY4R2, PLP1, SELL, ENTREP2,
RP11-432I13.5, RP11-407N17.3, TBCEL, TLX2, TINF2, GDA, STK38L, ANKRD34B, ADAM23, EPHA7, MT-ATP8, CCDC86, CASR, BHLHE22, CACNG4, SGPP2, ACSL3, PCDHAC1, FRMPD4, CRACD, PPM1H, FAM107B, TM4SF5, H1-0, PLA2G4A,
PPY, NLGN4X, OSGIN2, FUCA2, MELTF, CLTRN, MPP2, ACVR1B, CHRNA4, GREM2, GATA3, PCDHAC2, EMX1, ANXA7, XXBAC-BPG248L24.10, PLAT, GCNT1, GIGYF2, RNF217, TPSP2, RP11-627D16.2, VN1R107P, GPAA1P2, SLC7A8, RAPGEF5,
KCNJ4, BX842568.2, MYO5A, SPTB, PGM5P4, GPR160, C9orf57, RP11-459D22.1, EPGN, DNAH11, DMTN, MSS51, LGMN, IL17RD, PVALB, C10orf71, PLCL1, IRX3, PPP2R2C, RTN1, AC004381.6, SMKR1, COL26A1, PPP1R26, CD2AP,
SLC9D1, PAX1, GUCY1B1, PGCKA1, TDRKH, PCDHA14, EPN3, MSX2, SIX1, ATP7B, BX842568.1, GOLGA8T, RASGRF2, GCNT4, MYO1D, VMO1, PLEKHF1, PPME1, LRRFIP1, ARHGAP44, RET, PTN, PCNP, ATP5PBP5, EPOP,
UGDH, FAM110A, OSTF1, GJA3, MGAT4A, GCG, DENR, FBP1, EI24, IPMK, CD4, RP11-435F17.3, B4GALNT4, ALOX12B, OTOP3, FOXL2, ID2, ACHE, RNF180, FMN2, CFAP95, CXCL16, UCN3, MADD, WWP1,
SLC7A7, F7, MCIDAS, PEX5L, HIRAP1, BX842568.4, DSC2, RTKN, DMRT3, PYGO1, STT3A, AC013461.1, NPFFR2, SYN2, SCRN1, PHC1P1, REXO2, LRRC61, CLIP1, SLC36A1, PTCHD3, CADM4, ZBBX, TNFSF10, RP11-490D19.8,
MYO6, CAPG, RP11-761B3.1, ZBTB45P2, DPY19L2P5, GUCY1A1, RP13-395E19.2, BAMBI, DHRS7, RP11-1134I14.4, PRLR, ADGRG2, DENND1C, NEO1, DCTN1, FBLN1, PKP3, LZTS1, DPP4, SRGAP2C, ABCG4, NPM2, PTPN23, RP11-574F21.3, RAB6D,
FAM25C, KIF13B, LRP10, BSPRY, MORN5, PPM1L, ABLIM3, HMGXB3, C2orf72, CGN, TBC1D1, LYZL1, SIRPAP1, NLRP5, EFNB3, SLC9A2, CISD1, SOCS2, RP11-460N20.4, ANKRD9, SEPTIN5, GLTPD2, PNMA6B, EPSTI1, RP5-1187M17.10,
HABP4, HMCES, NPY4R, UPK3A, ZBED10P, PRPH2, TOM1L1, SEPTIN7P3, LRFN5, FAM171A1, CD59, GPR162, GJA1, FAM47C, SCAMP5, AF186192.5, PRPS2, MBP, B4GALNT3, PGLYRP3, RAB11FIP5, NCKIPSD, MICOS10-NBL1, ASIC1, NEXMIF,
CTAGE3P, LAMA3, ERICH5, GNAL, ARF3, FAM27B, TMEM127, CHDH, TAB3, SYNGR3, CLIC6, MAFB, DUX4L27, DMRT2, KIF5B, NEDD9, GCM2, ANK1, PACS1, COL4A6, SETD7, KCND2, RP1-128M12.3, KRTAP5-1, ENDOD1,
ABCB10P4, MIA2, RBP7, PLEKHB1, PRKD1, METTL24, SYCP2L, DIAPH1, KIAA1549L, RFC1, RAB6B, ORAI1, TSPYL1, AFAP1, RLN1, FAM131B, N4BP3, PKP2, RP11-101P17.15, PDGFC, ATP6AP2, LYNX1, KANSL1L, MOGAT1, CYP7B1

Transcription factor: SIX2 (SIX homeobox 2)
